# ZNF585B (zinc finger protein 585B)

Organism: Homo sapiens
Source: ChEA3 tissue library, innate immunity
Content: genes co-expressed with the factor in samples of this tissue

Co-expressed genes (300):
CFAP92, ZNF26, FLRT2, MYLK3, PGM5P2, KCNJ6, MCF2L2, ADAMTSL3, FAM228B, SAG, RPS6KA5, AC073065.3, PPIAL4G, SCRG1, TMPRSS4, ZNF829, C4orf36, FUT2, MGAT4C, NEK5, RP11-111M22.2, CYP3A5, CA5A, CFAP221, ERCC4,
CDKL5, KLRD1, FAM221A, GSTO2, SPINK9, METTL21A, ZNF891, KIAA1328, GCNT3, GYG2P1, HLA-V, NPFFR1, PIPSL, GNRHR2, C2CD3, HNRNPA1P54, ZNF442, POU2AF1, CFAP69, ZBTB8B, NOS1, MROH7, HSD17B2, SMAD2, PGBD4,
RP11-307A17.2, FOLH1, KIR3DX1, FBXL18, LRRC2, PLPP2, RP11-536C10.3, TOGARAM2, CCT6B, WFDC1, RPAP2, MIPOL1, CYB5R5, EFCAB5, SCLY, MYO15A, REXO1L1P, TFAP4, MS4A2, PCDHB1, POTEC, ZNF383, KIF6, EFCAB12, CHST12,
AKR1B15, EFCAB11, PLA2R1, OPRD1, DEPDC4, ASB3, TRIM41, AC008914.1, GPLD1, COL28A1, ADAM32, WTIP, FRK, AC008132.13, ZNF674, USHBP1, ZNF493, CCDC122, PKD1L2, NANOG, ZNF280B, CMB9-22P13.1, NOPCHAP1, SPIRE2, FAM107A,
TRIM73, ATP10B, TRIM72, GABPB2, TMEM144, RAD54L2, MINAR2, ZNF562, MAB21L3, RP5-1000K24.2, HTN1, CHST6, FAM241A, NEDD4, ALG14, RASEF, RP11-578F21.4, RP5-994D16.11, ZNF835, SLC35G5, MMS22L, BTBD9, ZNF667, SLC35E3, SLC27A5,
ZNF850, MANSC1, ZNF527, FBXO15, ACSBG1, TNR, SLC35D4, ETFBKMT, SULT1B1, AC156455.2, PRSS27, ZNF665, ANXA8L1, SLC9A4, CA5B, USP8, IRAK1BP1, NAP1L6P, SACK1F, TBC1D8B, ZBTB8A, ZNF426, WDR31, CYP4F8, XRCC2,
RIC8B, ABCC9, METTL8, CEP41, CNKSR3, LRRC37A, RP11-484L7.1, SLC15A1, SPP2, TMEM212, XPNPEP3, FGF13, ZNF440, TMEM78, RHD, HERC2P8, POLN, GDPGP1, GEMIN6, ONECUT3, EXPH5, SENP5, CFAP54, MECOM, CCNB3P1,
ZC3H8, LRRC74B, ZNF66, TCF23, SCAND2P, CIBAR1P2, GUSBP3, CRX, ELAPOR1, MRPS23, MLANA, ZNF37A, KCNV1, C2orf81, ZNF431, AC074141.3, LMOD3, VWDE, RP11-583F2.1, CRPPA, PDE10A, HYKK, FBXO48, CLDN4, C15orf40,
IGSF9, SLC35A3, HOXB13, MOGAT3, KCNH5, KLK2, TRMT9B, ZNF19, GPALPP1, FOXL2NB, HERC2P5, WDPCP, ASB18, ZC3H11D, YAF2, TMEM116, NAV3, KIAA2012, CFAP74, AAK1, CDC27P1, ADGRD2, ANKRD30B, SLC25A16, TYRO3,
SLC4A5, ZNF774, GSDMB, TAF8, RAD51D, ABO, GJD2, CFAP97D1, ZNF765, KRT26, ARHGAP28, NMD3, SYT12, DCD, LYRM7, OTOL1, CCDC125, HINFP, C10orf67, RP11-814E24.1, AC018696.1, ZNF8, OR9Q1, ZNF70, RP11-451G4.2,
UBTFL11, RP11-229P13.2, GOSR1, TMTC3, SCN2B, TSPAN10, SPATA6L, DMAC2L, RP11-358L22.2, NUGGC, COL8A1, AGBL4, RNFT2, PDE4C, CPEB1, LYPD5, PDZD7, TMEM45A, MPV17L, H4C15, ZSCAN30, DENND2C, DNAH2, GOLGA6L2, ZBTB25,
GGT6, DNASE1, LCLAT1, SHROOM4, CDIN1, MTO1, MC2R, ZIK1P1, ADH4, B3GALT5, PROSER3, KCNE4, ZNF506, MGA, KDELR1, CCDC169, RBM22P2, ZNF490, LRCH3, ANKS4B, RAET1E, CATSPERG, ADGRF1, SPTLC3, SPMIP5
